# pectin catabolic process

Organism: Saccharomyces cerevisiae S288C
Source: Gene Ontology annotations
Aspect: biological process
Evidence codes: IBA biological aspect of ancestor; IDA direct assay

The chemical reactions and pathways resulting in the breakdown of pectin, a polymer containing a backbone of alpha-1,4-linked D-galacturonic acid residues.

Genes annotated directly (1):
- PGU1 (endo-polygalacturonase): involved in, IDA PMID:10028181; IBA

Identifier: GO:0045490
Synonyms: pectin breakdown; pectin catabolism; pectin degradation
Parent terms: is a polysaccharide catabolic process; is a pectin metabolic process
